Organism: Drosophila melanogaster
Source: Alliance of Genome Resources curated wild-type expression

Genes expressed here (1):
- fru (fruitless): (adult stage, in situ reporter) PMID:38295797

Structure: adult fruitless vMS16 neuron
Adult fruitless neuron with its cell body located in the ventral mesothoracic neuromere (Lillvis et al., 2024). It has arbors on all both sides of three thoracic neuromeres, with densest innervation of the mesothoracic neuromere (Lillvis et al., 2024). It also ascends to the brain (Lillvis et al., 2024). There is one of these cells on each side (Lillvis et al., 2024). It is dopaminergic (Lillvis et al., 2024). It is the mesothoracic AN27X003 neuron (Takemura et al., 2024; Marin et al., 2024).
Identifier: FBbt:00053051
Synonyms: fru-vMS16
Parent terms: is a fruitless expressing neuron; is a adult dopaminergic mesothoracic neuron; is a adult AN27X003 neuron
